GO term: mRNA metabolic process
Species: Drosophila melanogaster
Database: Gene Ontology annotations
Description: The chemical reactions and pathways involving mRNA, messenger RNA, which is responsible for carrying the coded genetic 'message', transcribed from DNA, to sites of protein assembly at the ribosomes.
Identifier: GO:0016071
Synonyms: mRNA metabolism
Parent terms: is a RNA metabolic process
Child terms with annotated genes: mRNA processing (307); mRNA catabolic process (100); histone mRNA metabolic process (16); mRNA transcription (8); mRNA modification (12); mRNA methylguanosine-cap decapping (10); cytosolic mRNA polyadenylation (3)
Aspect: biological process
Further genes annotated only to more specific terms: 399
Evidence codes: IEA electronic annotation

Genes annotated directly (3):
- Spx (Spliceosomal protein on the X): involved in, IEA
- Mtr4 (Mtr4 helicase): involved in, IEA
- wmd (wing morphogenesis defect): involved in, IEA
